MTERF4 (mitochondrial transcription termination factor 4)
Homo sapiens, ChEA3 tissue library, lung

Content: genes co-expressed with the factor in samples of this tissue

Co-expressed genes (300):
PCF11, RP11-198M15.1, SLC35D1, HNRNPA3P5, LTB4R2, NSUN3, IHO1, RP11-691N7.6, NSMCE1, RP11-568K15.1, AC005176.2, ABCG5, SPDYE11, SPDYE9, EI24, DGKA, NDUFA7, FITM2, ELOVL5, ALDH16A1, SPDYE10, RHOG, NISCH, TPTE2P1, UBAC2,
TMEM51, PPP1R14D, TSEN2, VN1R1, TM9SF1, PMPCA, AP006285.1, AP006285.2, RP11-157G21.2, TRAM1L1, TCEA2, RPL30P14, FLJ42102, DYDC1, MAU2, KCTD20, RP11-507M3.1, TRIM56, RP11-680E19.1, ZCCHC17, CTD-3105H18.14, FOXF1, ARHGAP17, RPL30P15, RETREG2,
PDCD6IPP2, ITGB1BP1, ZNF155, CRTC1, FAM86EP, CCDC107, CCZ1, AC009302.2, QPCTL, SULT2A1, FASTKD5, RCBTB2, NDUFA5, APH1B, CDH7, PIGG, AKIRIN2, FBXO3, TTF1, CTC-260F20.3, CA14, TEX11, LIPC, GRAP2, CCT6A3P,
MTHFD2L, SAG, NEMF, KBTBD3, RP11-864N7.2, SMIM5, RP4-701O16.5, FRMD3, GP6, RWDD2B, GATA1, TMEM40, TREML1, RP11-1180F24.1, CPNE5, ACRBP, ALOX12, RP11-578F21.9, GFI1B, CRBN, GNG11, GPR55, CLEC1B, NFE2, BCLAF3,
NECAP2, PCP2, LAT, PTCRA, ZNF432, METTL21EP, STK16, RP3-370M22.8, SNCA, AC007906.1, MAP3K7CL, CFAP161, CETP, PIP4P2, TMEM213, HACD4, SVIP, NT5C3A, SLC13A4, ITGA2B, PPBPP2, PTP4A2P2, LY6G6F, CMTM5, AL354828.2,
AQP10, GP1BA, TRAPPC2, CXCR2P1, GP9, TUBA8, ANKRD55, RGS6, P2RX1, AKAP19, DDX11L9, TRIM13, RGS18, MPIG6B, RGS10, C12orf76, SCGB1C2, LGALS12, SNAP23, ZSCAN20, C1orf198, SNRPN, ZNF430, BANK1, ATF1,
SLC27A5, SH3BGRL3, GRB14, SELP, NAT8B, PPBP, SCLT1, ACCSL, MLH3, MINDY1, DAPP1, DDX11L2, SPX, RAB37, LYPLAL1, FAXDC2, PLA2G12A, SLFN14, NT5M, STMP1, RUFY1, ASB8, TMEM91, HBQ1, PF4,
KLB, TRPC2, INKA1, RP11-142C4.5, PTPN18, GLYATL1P1, SCGB1C1, PIP4K2A, DYTN, CABP5, MARCHF2, MTFR1L, THEM5, TLR5, MAX, KIF28P, NRGN, AP003068.18, CYP8B1, ZNF271P, BIN2, PVALB, SPDYC, LY6G5C, LY6G6D,
GUCY1B1, FSD1L, CAVIN2, FKBP1B, VN1R110P, PLEKHA8P1, TAL1, MFSD2B, TRBV7-5, OST4, ASS1P1, RP11-550F7.1, MIR1199, ST3GAL3, OR2B6, TNNC2, TRIM58, CIDECP1, RAB4A, LIMS1, TMEM140, LDLRAP1, SLC18A2, GLYATL1P2, ENKUR,
DNM3, DDX11L10, SOCS7, WRAP73, PLAAT1, CTD-2192J16.22, CA2, MED12L, AP000705.8, TUBB1, RP11-142C4.4, KIF2A, CCT6A2P, DCAF5, C11orf21, RSU1, CPAP, XK, MORC1, PF4V1, NDUFAF3, LPAR5, MPP1, CARD19, CAMTA1,
RP11-358L22.2, MFAP1, OR2B2, SRSF8, P2RY12, CIBAR1P2, TSPAN32, DAMA-236L13.19, BEND2, ESAM, GABARAPL2, PRUNE1, LAMP5, ARHGAP6, PADI4, RABGAP1L, AGBL5, HEMGN, H1-6, TLK1, DDX11L16, SH3BGRL, TSPAN2, NT5C3AP1, GNAZ,
GASK1A, ATL1, MLC1, HEXIM2, CWC25, GSTA6P, SDHAF2, FERMT3, JSRP1, SCN1B, GMPR, CGRRF1, NCBP2L, WHAMMP2, MTRF1L, TRIM40, ACSBG1, MIGA2, AGPAT1, NIPSNAP3B, AL356053.1, RP11-455G16.1, RSPH14, EFHC2, MAP4K2
